Disease: nonphotosensitive trichothiodystrophy 6
Species: Caenorhabditis elegans
Database: Alliance of Genome Resources disease annotations
Description: A nonphotosensitive trichothiodystrophy that has material basis in homozygous or compound heterozygous mutation in the GTF2E2 gene on chromosome 8p12.
Identifier: DOID:0111872
Synonyms: trichothiodystrophy-6; TTD6
Parent terms: is a autosomal recessive disease; is a nonphotosensitive trichothiodystrophy
Evidence codes: IEA electronic annotation

Associated genes (1):
- gtf-2E2 (Transcription initiation factor IIE subunit beta): implicated via orthology, IEA based on GTF2E2 (Hsa)
